Transcription factor: Smarca4 (SWI/SNF related, matrix associated, actin dependent regulator of chromatin, subfamily a, member 4) (part 1 of 5)
Species: Mus musculus
Database: TFLink, small- and large-scale evidence

Targets (16899):
1110004F10Rik 1500011B03Rik 1600014C23Rik 1700001J03Rik 1700001K19Rik 1700001O22Rik 1700010I14Rik 1700012A03Rik 1700012B07Rik 1700013G24Rik 1700018B08Rik 1700020A23Rik 1700020L13Rik 1700020N01Rik 1700025B11Rik 1700025C18Rik 1700028J19Rik 1700028K03Rik 1700029F12Rik 1700029H14Rik 1700034E13Rik 1700056E22Rik 1700064H15Rik 1700069L16Rik 1700084M14Rik
1700102P08Rik 1700109H08Rik 1700113H08Rik 1700122O11Rik 1810010H24Rik 1810024B03Rik 1810049J17Rik 1810062G17Rik 2010109A12Rik 2010315B03Rik 2200002D01Rik 2210016L21Rik 2210418O10Rik 2310009B15Rik 2310022A10Rik 2310033P09Rik 2310034G01Rik 2310057M21Rik 2310061I04Rik 2410002F23Rik 2410137M14Rik 2510039O18Rik 2610008E11Rik 2610042L04Rik 2610318N02Rik
2700049A03Rik 2810021J22Rik 2810408A11Rik 2900026A02Rik 3110001I22Rik 3110070M22Rik 3110082J24Rik 3300002I08Rik 3425401B19Rik 3830408C21Rik 4833439L19Rik 4921504E06Rik 4921513I03Rik 4921517D22Rik 4930404H24Rik 4930408O17Rik 4930432M17Rik 4930438A08Rik 4930442H23Rik 4930444P10Rik 4930447A16Rik 4930447C04Rik 4930455H04Rik 4930469K13Rik 4930503L19Rik
4930507D05Rik 4930518I15Rik 4930519G04Rik 4930519P11Rik 4930522L14Rik 4930523C07Rik 4930524J08Rik 4930535I16Rik 4930544D05Rik 4930544G11Rik 4930550C14Rik 4930553M12Rik 4930555F03Rik 4930558K02Rik 4930579F01Rik 4930583I09Rik 4931422A03Rik 4931429L15Rik 4933406P04Rik 4933408J17Rik 4933409G03Rik 4933414I15Rik 4933415A04Rik 4933424G06Rik 4933427D06Rik
4933427D14Rik 4933428G20Rik 4933430I17Rik 5530401A14Rik 5730507C01Rik 5730522E02Rik 5730596B20Rik 6030452D12Rik 6030469F06Rik 6330409D20Rik 6430548M08Rik 6430550D23Rik 6820408C15Rik 7530416G11Rik 8030441M13Rik 8030474K03Rik 9030612E09Rik 9030624G23Rik 9130008F23Rik 9130213A22Rik 9130230L23Rik 9230112D13Rik 9330159F19Rik 9330161L09Rik 9430015G10Rik
9430069I07Rik 9430097D07Rik 9530002B09Rik 9530068E07Rik 9830107B12Rik 9930022D16Rik 9930111J21Rik2 A030005K14Rik A130051J06Rik A130057D12Rik A230052G05Rik A330017A19Rik A330070K13Rik A3galt2 A430033K04Rik A4galt A530016L24Rik A530064D06Rik A530084C06Rik A630001G21Rik A630023A22Rik A630095N17Rik A730015C16Rik A730018C14Rik A730049H05Rik
A730061H03Rik A730071L15Rik A830005F24Rik A830031A19Rik A930002H24Rik A930003A15Rik A930004D18Rik A930009A15Rik A930033H14Rik AA474408 Aaas Aacs Aadacl4fm4 Aadat Aagab Aak1 Aamdc Aamp Aanat Aar2 Aard Aars1 Aars2 Aarsd1 Aasdh
Aasdhppt Aass Aatf Aatk AB124611 Abat Abca1 Abca13 Abca14 Abca15 Abca16 Abca17 Abca2 Abca3 Abca4 Abca5 Abca6 Abca7 Abca8a Abca8b Abca9 Abcb10 Abcb11 Abcb1a Abcb1b
Abcb4 Abcb5 Abcb6 Abcb7 Abcb8 Abcb9 Abcc1 Abcc10 Abcc12 Abcc2 Abcc3 Abcc4 Abcc5 Abcc6 Abcc8 Abcc9 Abcd1 Abcd2 Abcd3 Abcd4 Abce1 Abcf1 Abcf2 Abcf3 Abcg1
Abcg2 Abcg3 Abcg4 Abcg5 Abcg8 Abhd10 Abhd11 Abhd12 Abhd12b Abhd13 Abhd14a Abhd14b Abhd15 Abhd16a Abhd17a Abhd17b Abhd17c Abhd18 Abhd2 Abhd3 Abhd4 Abhd5 Abhd6 Abhd8 Abi1
Abi2 Abi3 Abitram Abl1 Abl2 Ablim1 Ablim2 Ablim3 Abo Abr Abra Abracl Abraxas1 Abraxas2 Abt1 Abtb1 Abtb2 Abtb3 Acaa1a Acaa2 Acaca Acacb Acad10 Acad11 Acad12
Acad8 Acad9 Acadl Acadm Acads Acadsb Acadvl Acan Acap1 Acap2 Acap3 Acat1 Acat2 Acat3 Acbd3 Acbd4 Acbd5 Acbd6 Acbd7 Accs Accsl Acd Ace Ace2 Ace3
Acer1 Acer2 Acer3 Ache Acin1 Ackr3 Ackr4 Ackr5 Acly Acnat1 Aco1 Aco2 Acot1 Acot11 Acot12 Acot13 Acot2 Acot4 Acot5 Acot7 Acot8 Acot9 Acox1 Acox2 Acox3
Acoxl Acp1 Acp2 Acp3 Acp4 Acp5 Acp6 Acp7 Acrbp Acsbg1 Acsbg2 Acsbg3 Acsf2 Acsf3 Acsl1 Acsl3 Acsl4 Acsl5 Acsl6 Acsm1 Acsm2 Acsm3 Acss1 Acss2 Acss3
Acta1 Acta2 Actb Actc1 Actg1 Actg2 Actl10 Actl6a Actl6b Actl9 Actn1 Actn2 Actn3 Actn4 Actr10 Actr1a Actr1b Actr2 Actr3 Actr3b Actr5 Actr6 Actr8 Actrt1 Actrt3
Acvr1 Acvr1b Acvr1c Acvr2a Acvr2b Acvrl1 Acy1 Acy3 Acyp1 Ada Adad1 Adad2 Adam10 Adam11 Adam12 Adam15 Adam17 Adam18 Adam19 Adam2 Adam22 Adam23 Adam28 Adam3 Adam30
Adam32 Adam33 Adam5 Adam8 Adam9 Adamts1 Adamts10 Adamts12 Adamts13 Adamts14 Adamts15 Adamts16 Adamts17 Adamts18 Adamts19 Adamts2 Adamts20 Adamts3 Adamts4 Adamts5 Adamts6 Adamts7 Adamts8 Adamts9 Adamtsl1
Adamtsl2 Adamtsl3 Adamtsl4 Adamtsl5 Adap1 Adap2 Adar Adarb1 Adarb2 Adat1 Adat2 Adat3 Adck1 Adck2 Adck5 Adcy1 Adcy10 Adcy2 Adcy3 Adcy4 Adcy5 Adcy6 Adcy7 Adcy8 Adcy9
Adcyap1 Adcyap1r1 Add1 Add3 Adgb Adgra1 Adgra2 Adgra3 Adgrb1 Adgrb2 Adgrb3 Adgre1 Adgre4 Adgre5 Adgrf1 Adgrf2 Adgrf3 Adgrg1 Adgrg2 Adgrg3 Adgrg5 Adgrg6 Adgrl1 Adgrl2 Adgrl3
Adgrl4 Adgrv1 Adh1 Adh4 Adh5 Adh6b Adh7 Adhfe1 Adi1 Adig Adipor1 Adipor2 Adk Adm Adm2 Adnp Adnp2 Ado Adora1 Adora2a Adora2b Adora3 Adpgk Adprh Adprhl1
Adprm Adprs Adra1a Adra1b Adra1d Adra2b Adrb1 Adrb2 Adrb3 Adrm1 Adsl Adss1 Adss2 Adtrp Aebp1 Aebp2 Aen Afap1 Afap1l1 Afap1l2 Afdn Aff1 Aff2 Aff4 Afg1l
Afg2a Afg3l1 Afg3l2 Afmid Afp Aftph Aga Agap1 Agap2 Agap3 Agbl2 Agbl3 Agbl4 Agbl5 Ager Agfg1 Agfg2 Aggf1 Agk Agl Agmat Ago1 Ago2 Ago3 Ago4
Agpat1 Agpat2 Agpat3 Agpat4 Agpat5 Agps Agr2 Agr3 Agrn Agrp Agt Agtpbp1 Agtr1a Agtr1b Agtrap Agxt Agxt2 Ahctf1 Ahcy Ahcyl1 Ahcyl2 Ahdc1 Ahi1 Ahnak Ahnak2
Ahrr Ahsa1 Ahsa2 Ahsg AI606181 AI854703 AI987944 Aicda Aida Aif1 Aif1l Aifm1 Aifm2 Aifm3 Aig1 Aim2 Aimp1 Aimp2 Aip Aipl1 Aire Airim Ajap1 Ajm1 Ajuba
Ak1 AK157302 Ak2 Ak3 Ak4 Ak5 Ak6 Ak7 Ak8 Ak9 Akain1 Akap1 Akap10 Akap11 Akap12 Akap13 Akap17b Akap5 Akap6 Akap7 Akap8 Akap8l Akap9 Akip1 Akirin1
Akirin2 Akna Aknad1 Akp3 Akr1a1 Akr1b1 Akr1b10 Akr1b8 Akr1c12 Akr1c14 Akr1c18 Akr1c19 Akr1c20 Akr1cl Akr1d1 Akr1e1 Akr7a5 Akt1 Akt1s1 Akt2 Akt3 Aktip Alad Alas1 Albfm1
Alcam Aldh16a1 Aldh18a1 Aldh1a1 Aldh1a2 Aldh1a3 Aldh1a7 Aldh1b1 Aldh1l1 Aldh1l2 Aldh2 Aldh3a1 Aldh3a2 Aldh3b1 Aldh3b2 Aldh4a1 Aldh5a1 Aldh6a1 Aldh7a1 Aldh8a1 Aldh9a1 Aldoa Aldoc Alg1 Alg10
Alg11 Alg12 Alg13 Alg14 Alg2 Alg3 Alg5 Alg6 Alg8 Alg9 Alk Alkal1 Alkal2 Alkbh1 Alkbh2 Alkbh3 Alkbh4 Alkbh5 Alkbh6 Alkbh7 Alkbh8 Allc Alms1 Alox12 Alox12b
Alox12e Alox15 Alox5 Alox5ap Alox8 Aloxe3 Alpk1 Alpk2 Alpk3 Alpl Alppl2 Als2 Als2cl Alx1 Alx3 Alx4 Alyref Alyref2 Alyreffm1 Amacr Ambp Ambra1 Amd1 Amdhd1 Amdhd2
Amer1 Amer2 Amer3 Amfr Amh Amhr2 Amigo1 Amigo2 Amigo3 Ammecr1 Ammecr1l Amn Amn1 Amot Amotl1 Amotl2 Ampd1 Ampd2 Ampd3 Amph Amt Amz1 Amz2 Anapc1 Anapc10
Anapc11 Anapc13 Anapc15 Anapc16 Anapc2 Anapc4 Anapc5 Anapc7 Ang Ang2 Ang4 Angel1 Angel2 Angpt1 Angpt2 Angpt4 Angptl1 Angptl2 Angptl3 Angptl4 Angptl8 Ank Ank1 Ank2 Ank3
Ankar Ankdd1b Ankef1 Ankfn1 Ankfy1 Ankhd1 Ankib1 Ankk1 Ankle1 Ankle2 Ankmy1 Ankmy2 Ankra2 Ankrd1 Ankrd10 Ankrd11 Ankrd12 Ankrd13a Ankrd13b Ankrd13c Ankrd13d Ankrd16 Ankrd17 Ankrd2 Ankrd22
Ankrd23 Ankrd24 Ankrd26 Ankrd27 Ankrd28 Ankrd29 Ankrd33b Ankrd34a Ankrd34b Ankrd34c Ankrd35 Ankrd37 Ankrd39 Ankrd40 Ankrd42 Ankrd44 Ankrd45 Ankrd46 Ankrd50 Ankrd52 Ankrd53 Ankrd54 Ankrd55 Ankrd6 Ankrd60
Ankrd63 Ankrd65 Ankrd66 Ankrd9 Anks1 Anks1b Anks3 Anks4b Anks6 Ankub1 Ankzf1 Anln Ano1 Ano10 Ano2 Ano4 Ano5 Ano6 Ano7 Ano8 Ano9 Anp32a Anp32b Anp32e Anpep
Antkmt Antxr1 Antxr2 Antxrl Anxa1 Anxa11 Anxa2 Anxa2r2 Anxa3 Anxa4 Anxa5 Anxa6 Anxa7 Anxa8 Anxa9 Aoah Aoc1 Aoc2 Aoc3 Aopep Aox1 Aox2 Aox3 Aox4 Ap1ar
Ap1b1 Ap1g1 Ap1g2 Ap1m1 Ap1m2 Ap1s1 Ap1s2 Ap1s3 Ap2a1 Ap2a2 Ap2b1 Ap2m1 Ap2s1 Ap3b1 Ap3b2 Ap3d1 Ap3m1 Ap3m2 Ap3s1 Ap3s2 Ap4b1 Ap4e1 Ap4m1 Ap4s1 Ap5b1
Ap5m1 Ap5s1 Ap5z1 Apaf1 Apba1 Apba2 Apba3 Apbb1 Apbb1ip Apbb2 Apbb3 Apc Apc2 Apcdd1 Apcs Apeh Apela Apex1 Apex2 Aph1a Aph1b Aph1c Api5 Apip Aplf
Apln Aplnr Aplp1 Aplp2 Apmap Apoa4 Apob Apobec1 Apobec2 Apobec3 Apobr Apoc1 Apoc2 Apoc3 Apoc4 Apod Apoe Apoh Apol6 Apol7a Apol8 Apol9b Apold1 Apon Apoo
Apool App Appbp2 Appl1 Appl2 Aprt Aptx Aqp1 Aqp11 Aqp12 Aqp2 Aqp3 Aqp5 Aqp6 Aqp7 Aqp8 Aqp9 Aqr Ar Araf Arap1 Arap2 Arap3 Arb2a Arc
Arcn1 Areg Arel1 Arf1 Arf2 Arf3 Arf4 Arf5 Arf6 Arfgap1 Arfgap2 Arfgap3 Arfgef1 Arfgef2 Arfgef3 Arfip1 Arfip2 Arfrp1 Arg1 Arg2 Arglu1 Arhgap1 Arhgap10 Arhgap11a Arhgap12
Arhgap15 Arhgap17 Arhgap18 Arhgap19 Arhgap20 Arhgap21 Arhgap22 Arhgap23 Arhgap24 Arhgap25 Arhgap26 Arhgap27 Arhgap28 Arhgap29 Arhgap30 Arhgap31 Arhgap32 Arhgap33 Arhgap35 Arhgap36 Arhgap39 Arhgap4 Arhgap40 Arhgap42 Arhgap44
Arhgap45 Arhgap6 Arhgap8 Arhgap9 Arhgdia Arhgdib Arhgdig Arhgef1 Arhgef10 Arhgef10l Arhgef11 Arhgef12 Arhgef15 Arhgef16 Arhgef17 Arhgef18 Arhgef19 Arhgef2 Arhgef25 Arhgef26 Arhgef28 Arhgef3 Arhgef33 Arhgef37 Arhgef39
Arhgef4 Arhgef40 Arhgef5 Arhgef6 Arhgef7 Arhgef9 Arid1a Arid1b Arid2 Arid3a Arid3b Arid3c Arid4a Arid4b Arid5a Arid5b Arih1 Arih2 Ark2c Ark2n Arl1 Arl10 Arl11 Arl13b Arl14ep
Arl15 Arl16 Arl2 Arl2bp Arl3 Arl4a Arl4c Arl4d Arl5a Arl5b Arl5c Arl6 Arl6ip1 Arl6ip4 Arl6ip5 Arl6ip6 Arl8a Arl8b Armc1 Armc10 Armc12 Armc2 Armc3 Armc5 Armc6
Armc7 Armc8 Armc9 Armcx1 Armcx2 Armcx3 Armcx4 Armcx5 Armcx6 Armh1 Armh2 Armh3 Armh4 Arnt Arnt2 Arpc1a Arpc1b Arpc2 Arpc3 Arpc4 Arpc5 Arpc5l Arpin Arpp19 Arpp21
Arr3 Arrb1 Arrb2 Arrdc1 Arrdc2 Arrdc3 Arrdc4 Arrdc5 Arsa Arsb Arsg Arsi Arsj Arsk Art3 Art4 Art5 Artn Arv1 Arvcf Asah1 Asap1 Asap2 Asap3 Asb1
Asb10 Asb13 Asb14 Asb15 Asb16 Asb17 Asb18 Asb2 Asb3 Asb4 Asb6 Asb7 Asb8 Ascc1 Ascc2 Ascc3 Ascl1 Ascl2 Ascl3 Ascl4 Ascl5 Asf1a Asf1b Asgr1 Asgr2
Ash1l Ash2l Asic1 Asic2 Asic3 Asic4 Asic5 Asl Asmt Asns Asnsd1 Aspa Aspdh Asph Asphd1 Asphd2 Aspm Aspn Asprv1 Aspscr1 Asrgl1 Ass1 Aste1 Astl Astn1
Astn2 Asxl1 Asxl2 Asxl3 Asz1 Atad1 Atad2 Atad2b Atad3a Atad5 Atat1 Atcay Ate1 Atf1 Atf2 Atf3 Atf4 Atf5 Atf6 Atf6b Atf7 Atf7ip Atf7ip2 Atg10 Atg101
Atg12 Atg13 Atg14 Atg16l1 Atg16l2 Atg2a Atg2b Atg3 Atg4b Atg4c Atg4d Atg5 Atg7 Atg9a Atg9b Atic Atl1 Atl2 Atl3 Atm Atmin Atn1 Atoh1 Atoh7 Atoh8
Atosa Atosb Atox1 Atp10a Atp10b Atp10d Atp11a Atp11b Atp11c Atp12a Atp13a1 Atp13a2 Atp13a3 Atp13a4 Atp13a5 Atp1a1 Atp1a2 Atp1a3 Atp1a4 Atp1b1 Atp1b2 Atp1b3 Atp23 Atp2a1 Atp2a2
Atp2a3 Atp2b1 Atp2b2 Atp2b3 Atp2b4 Atp2c1 Atp2c2 Atp4a Atp4b Atp5f1a Atp5f1b Atp5f1c Atp5f1d Atp5f1e Atp5if1 Atp5mc1 Atp5mc2 Atp5mc3 Atp5me Atp5mf Atp5mg Atp5mj Atp5mk Atp5pb Atp5pd
Atp5pf Atp5po Atp6ap1 Atp6ap2 Atp6v0a1 Atp6v0a2 Atp6v0a4 Atp6v0b Atp6v0c Atp6v0d1 Atp6v0d2 Atp6v0e Atp6v0e2 Atp6v1a Atp6v1b2 Atp6v1c1 Atp6v1c2 Atp6v1d Atp6v1e1 Atp6v1e2 Atp6v1f Atp6v1g1 Atp6v1g2 Atp6v1h Atp7a
Atp7b Atp8a1 Atp8a2 Atp8b1 Atp8b2 Atp8b3 Atp8b4 Atp8b5 Atp9a Atp9b Atpaf1 Atpaf2 Atpsckmt Atr Atraid Atrip Atrn Atrnl1 Atrx Atxn1 Atxn10 Atxn1l Atxn2 Atxn2l Atxn3
Atxn7 Atxn7l1 Atxn7l2 Atxn7l3 Atxn7l3b AU015836 AU018091 AU040320 AU041133 Auh Aunip Aup1 Aurka Aurkaip1 Aurkb Auts2 Aven Avil Avl9 Avp Avpi1 Avpr1a Avpr1b AW146154 AW551984
AW554918 Awat1 Axdnd1 Axin1 Axin2 Axl AY074887 Aym1 Azgp1 Azi2 Azin1 Azin2 B230104I21Rik B230217C12Rik B230307C23Rik B2m B3galnt1 B3galnt2 B3galt1 B3galt2 B3galt4 B3galt5 B3galt6 B3gat1 B3gat2
B3gat3 B3glct B3gnt2 B3gnt3 B3gnt5 B3gnt7 B3gnt8 B3gnt9 B430218F22Rik B430305J03Rik B4galnt1 B4galnt2 B4galnt3 B4galnt4 B4galt1 B4galt2 B4galt3 B4galt4 B4galt5 B4galt6 B4galt7 B4gat1 B630019K06Rik B930094E09Rik B9d1
B9d2 Baalc Babam1 Babam2 Bacc1 Bace1 Bace2 Bach1 Bach2 Bad Bag1 Bag2 Bag3 Bag4 Bag5 Bag6 Bahcc1 Bahd1 Baiap2 Baiap2l1 Baiap2l2 Baiap3 Bak1 Bambi Banf1
Banf2 Bank1 Banp Bap1 Bard1 Barhl1 Barhl2 Barx1 Barx2 Basp1 Batf Batf2 Batf3 Bax Baz1a Baz1b Baz2a Baz2b BB014433 Bbc3 Bbip1 Bbof1 Bbs1 Bbs10 Bbs12
Bbs2 Bbs4 Bbs5 Bbs7 Bbs9 Bbx BC016579 BC024139 BC024978 BC025920 BC029722 BC030500 BC034090 BC035044 BC035947 BC048562 BC049762 BC051019 BC051142 BC106179 Bcam Bcan Bcap29 Bcap31 Bcar1
Bcar3 Bcas1 Bcas2 Bcas3 Bcat1 Bcat2 Bccip Bcdin3d Bche Bckdha Bckdhb Bckdk Bcl10 Bcl11a Bcl11b Bcl2 Bcl2a1a Bcl2a1b Bcl2a1c Bcl2a1d Bcl2l1 Bcl2l10 Bcl2l11 Bcl2l12 Bcl2l13
Bcl2l14 Bcl2l15 Bcl2l2 Bcl3 Bcl6 Bcl6b Bcl7a Bcl7b Bcl7c Bcl9 Bcl9l Bclaf1 Bclaf3 Bco1 Bco2 Bcor Bcorl1 Bcr Bcs1l Bdh1 Bdh2 Bdkrb1 Bdkrb2 Bdnf Bdp1
Bean1 Becn1 Begain Bend3 Bend4 Bend5 Bend6 Bend7 Best1 Best2 Best3 Bet1 Bet1l Bex6 Bfar Bfsp1 Bfsp2 Bglap2 Bglap3 Bgn Bhlha15 Bhlha9 Bhlhb9 Bhlhe23 Bhlhe40
Bhlhe41 Bhmt Bhmt2 Bicc1 Bicd1 Bicd2 Bicdl1 Bicdl2 Bicra Bicral Bid Bik Bin1 Bin2 Bin3 Birc2 Birc3 Birc5 Birc6 Bivm Blcap Blm Blmh Blnk Bloc1s1
Bloc1s2 Bloc1s3 Bloc1s4 Bloc1s5 Bloc1s6 Bltp1 Bltp3a Bltp3b Blvra Blvrb Blzf1 Bmal1 Bmal2 Bmerb1 Bmf Bmi1 Bmp1 Bmp2 Bmp2k Bmp4 Bmp6 Bmp7 Bmp8a Bmp8b Bmper
Bmpr1a Bmpr1b Bmpr2 Bms1 Bmx Bmyc Bnc1 Bnc2 Bnip1 Bnip2 Bnip3 Bnip3l Bnipl Boc Bod1 Bod1l Bok Bola1 Bola2 Bola3 Boll Bop1 Bora Borcs5 Borcs6
Borcs7 Borcs8 Bpgm Bphl Bpi Bpifa1 Bpifa5 Bpifb1 Bpifb3 Bpifb4 Bpifb5 Bpifb6 Bpifc Bpnt1 Bptf Braf Brap Brat1 Brca1 Brca2 Brcc3 Brd1 Brd10 Brd2 Brd3
Brd4 Brd7 Brd8 Brd9 Brdt Brf1 Brf2 Bri3 Bri3bp Bricd5 Brinp1 Brinp2 Brinp3 Brip1 Brix1 Brk1 Brme1 Brms1 Brms1l Brox Brpf1 Brpf3 Brsk1 Brsk2 Brwd1
Brwd3 Bscl2 Bsdc1 Bsg Bsn Bspry Bst1 Bst2 Bsx Btaf1 Btbd1 Btbd10 Btbd16 Btbd17 Btbd18 Btbd19 Btbd2 Btbd3 Btbd6 Btbd7 Btbd8 Btbd9 Btc Btd Btf3
Btf3l4 Btg1 Btg2 Btg3 Btg4 Btk Btla Btn1a1 Btn2a2 Btnl10 Btnl9 Btrc Bub1 Bub1b Bub3 Bud13 Bud23 Bud31 Bysl Bzw1 Bzw2 C130032M10Rik C130050O18Rik C1d C1galt1
C1galt1c1 C1qb C1qbp C1qc C1ql1 C1ql2 C1ql3 C1ql4 C1qtnf1 C1qtnf12 C1qtnf2 C1qtnf3 C1qtnf4 C1qtnf5 C1qtnf6 C1ra C1rb C1rl C1s1 C2 C2cd2 C2cd2l C2cd3 C2cd4b C2cd4c
C2cd4d C2cd5 C3 C3ar1 C4b C5ar1 C5ar2 C730034F03Rik C87499 C8g Ca10 Ca11 Ca12 Ca13 Ca14 Ca2 Ca3 Ca4 Ca5a Ca5b Ca6 Ca7 Ca8 Ca9 Caap1
Cab39 Cab39l Cabcoco1 Cabin1 Cables1 Cables2 Cabp1 Cabp2 Cabp4 Cabp7 Cabyr Cacfd1 Cachd1 Cacna1a Cacna1b Cacna1c Cacna1d Cacna1e Cacna1f Cacna1g Cacna1h Cacna1i Cacna1s Cacna2d1 Cacna2d2
Cacna2d3 Cacna2d4 Cacnb1 Cacnb2 Cacnb3 Cacnb4 Cacng1 Cacng2 Cacng3 Cacng4 Cacng5 Cacng6 Cacng7 Cacng8 Cactin Cacul1 Cacybp Cad Cadm1 Cadm2 Cadm3 Cadm4 Cadps Cadps2 Cage1
Calb1 Calb2 Calca Calcoco1 Calcoco2 Calcr Calcrl Cald1 Calhm1 Calhm2 Calhm3 Calhm5 Calhm6 Calm1 Calm2 Calm3 Calm4 Calm5 Calml4 Caln1 Calr Calr3 Calr4 Calu Caly
Camk1 Camk1d Camk1g Camk2a Camk2b Camk2d Camk2g Camk2n1 Camk2n2 Camk4 Camkk1 Camkk2 Camkmt Camkv Caml Camp Camsap1 Camsap2 Camsap3 Camta1 Camta2 Cand1 Cand2 Cant1 Canx
Cap1 Cap2 Capn1 Capn10 Capn12 Capn15 Capn2 Capn3 Capn5 Capn6 Capn7 Capn8 Capn9 Capns1 Capns2 Caprin1 Caprin2 Caps2 Capstert Capza1 Capza2 Capzb Card10 Card11 Card14
Card19 Card6 Card9 Carf Carhsp1 Carinh Carm1 Carmil1 Carmil2 Carmil3 Carnmt1 Carns1 Cars1 Cars2 Cartpt Casc3 Casd1 Cask Caskin1 Caskin2 Casp1 Casp16 Casp2 Casp3 Casp4
Casp6 Casp7 Casp8 Casp8ap2 Casp9 Casq1 Casq2 Casr Cass4 Cast Castor1 Castor2 Casz1 Cat Catip Catsper1 Catsper2 Catsper4 Catsperd Catspere2 Catsperg1 Catsperh Catsperz Cav1 Cav2
Cav3 Cavin1 Cavin2 Cavin3 Cavin4 Cbarp Cbfa2t2 Cbfa2t3 Cbfb Cbl Cblb Cblc Cbll1 Cbln1 Cbln2 Cbln3 Cbr1 Cbr2 Cbr3 Cbr4 Cbs Cbx1 Cbx2 Cbx4 Cbx5
Cbx6 Cbx7 Cbx8 Cby1 Cby3 Cc2d1a Cc2d1b Cc2d2a Ccar1 Ccar2 Ccbe1 Ccdc102a Ccdc106 Ccdc107 Ccdc110 Ccdc112 Ccdc116 Ccdc117 Ccdc12 Ccdc121 Ccdc121rt3 Ccdc122 Ccdc124 Ccdc125 Ccdc126
Ccdc127 Ccdc13 Ccdc134 Ccdc136 Ccdc137 Ccdc138 Ccdc14 Ccdc141 Ccdc146 Ccdc148 Ccdc149 Ccdc15 Ccdc150 Ccdc152 Ccdc157 Ccdc158 Ccdc159 Ccdc160 Ccdc162 Ccdc163 Ccdc167 Ccdc169 Ccdc17 Ccdc170 Ccdc171
Ccdc172 Ccdc174 Ccdc175 Ccdc177 Ccdc18 Ccdc180 Ccdc181 Ccdc182 Ccdc183 Ccdc184 Ccdc185 Ccdc186 Ccdc187 Ccdc190 Ccdc191 Ccdc192 Ccdc22 Ccdc24 Ccdc25 Ccdc28a Ccdc28b Ccdc3 Ccdc30 Ccdc32 Ccdc33
Ccdc34 Ccdc38 Ccdc39 Ccdc40 Ccdc42 Ccdc43 Ccdc47 Ccdc50 Ccdc51 Ccdc54 Ccdc57 Ccdc59 Ccdc6 Ccdc60 Ccdc61 Ccdc62 Ccdc63 Ccdc66 Ccdc68 Ccdc69 Ccdc71 Ccdc71l Ccdc73 Ccdc74a Ccdc77
Ccdc78 Ccdc7b Ccdc8 Ccdc80 Ccdc81 Ccdc82 Ccdc83 Ccdc85a Ccdc85b Ccdc85c Ccdc86 Ccdc87 Ccdc88a Ccdc88b Ccdc88c Ccdc89 Ccdc9 Ccdc90b Ccdc91 Ccdc92 Ccdc92b Ccdc93 Ccdc97 Ccdc9b Ccer1
Ccer2 Cchcr1 Ccin Cck Cckar Cckbr Ccl12 Ccl2 Ccl20 Ccl22 Ccl24 Ccl25 Ccl26 Ccl27a Ccl28 Ccl3 Ccl4 Ccl5 Ccl6 Ccl7 Ccl8 Ccl9 Ccm2 Ccm2l Ccn1
Ccn2 Ccn3 Ccn4 Ccn5 Ccna1 Ccna2 Ccnb1 Ccnb1ip1 Ccnb2 Ccnc Ccnd1 Ccnd2 Ccnd3 Ccndbp1 Ccne1 Ccne2 Ccnf Ccng1 Ccng2 Ccnh Ccni Ccnj Ccnjl Ccnk Ccnl1
Ccnl2 Ccno Ccnq Ccnt1 Ccnt2 Ccny Ccnyl1 Ccp110 Ccpg1 Ccr1 Ccr10 Ccr2 Ccr4 Ccr5 Ccr6 Ccr7 Ccr8 Ccr9 Ccrl2 Ccs Ccsap Ccser1 Ccser2 Cct2 Cct3
Cct4 Cct5 Cct6b Cct7 Cct8 Ccz1 Cd101 Cd109 Cd14 Cd151 Cd160 Cd164 Cd164l2 Cd177 Cd180 Cd19 Cd1d1 Cd1d2 Cd2 Cd200 Cd200r1 Cd200r1l Cd200r3 Cd200r4 Cd22
Cd244a Cd247 Cd248 Cd24a Cd27 Cd274 Cd276 Cd28 Cd2ap Cd2bp2 Cd300a Cd300c Cd300e Cd300lb Cd300ld Cd300ld3 Cd300lf Cd300lg Cd302 Cd320 Cd33 Cd34 Cd36 Cd37 Cd38
Cd3e Cd3g Cd4 Cd40 Cd44 Cd46 Cd47 Cd48 Cd5 Cd52 Cd53 Cd55 Cd55b Cd59a Cd59b Cd6 Cd63 Cd68 Cd69 Cd7 Cd70 Cd72 Cd74 Cd79a Cd80
Cd81 Cd82 Cd83 Cd84 Cd86 Cd8b1 Cd9 Cd93 Cd96 Cd99l2 Cda Cdadc1 Cdan1 Cdc123 Cdc14a Cdc14b Cdc16 Cdc20 Cdc20b Cdc23 Cdc25a Cdc25b Cdc25c Cdc26 Cdc27
Cdc34 Cdc37 Cdc37l1 Cdc40 Cdc42 Cdc42bpa Cdc42bpb Cdc42bpg Cdc42ep1 Cdc42ep2 Cdc42ep3 Cdc42ep4 Cdc42ep5 Cdc42se1 Cdc42se2 Cdc45 Cdc50a Cdc50b Cdc5l Cdc6 Cdc7 Cdc73 Cdca2 Cdca3 Cdca4
Cdca5 Cdca7 Cdca7l Cdca8 Cdcp1 Cdcp2 Cdh1 Cdh10 Cdh11 Cdh13 Cdh15 Cdh17 Cdh18 Cdh19 Cdh2 Cdh20 Cdh22 Cdh23 Cdh24 Cdh26 Cdh3 Cdh4 Cdh6 Cdh7 Cdh8
Cdhr1 Cdhr18 Cdhr2 Cdhr3 Cdhr4 Cdhr5 Cdin1 Cdip1 Cdipt Cdiptos Cdk1 Cdk10 Cdk11b Cdk12 Cdk13 Cdk14 Cdk15 Cdk16 Cdk17 Cdk18 Cdk19 Cdk2 Cdk20 Cdk2ap1 Cdk2ap2
Cdk4 Cdk5 Cdk5r1 Cdk5r2 Cdk5rap1 Cdk5rap2 Cdk5rap3 Cdk6 Cdk7 Cdk8 Cdk9 Cdkal1 Cdkl1 Cdkl2 Cdkl3 Cdkl4 Cdkl5 Cdkn1a Cdkn1b Cdkn1c Cdkn2a Cdkn2aip Cdkn2b Cdkn2c Cdkn2d
Cdkn3 Cdnf Cdo1 Cdon Cdpf1 Cdr2 Cdr2l Cds1 Cds2 Cdsn Cdt1 Cdv3 Cdx1 Cdx2 Cdyl Cdyl2 Ceacam1 Ceacam10 Ceacam16 Ceacam19 Ceacam2 Ceacam20 Cebpa Cebpb Cebpd
Cebpe Cebpg Cebpz Cebpzos Cecr2 Cel Cela3a Cela3b Celf1 Celf2 Celf3 Celf4 Celf5 Celf6 Celsr1 Celsr2 Celsr3 Cemip Cemip2 Cenatac Cend1 Cenpa Cenpb Cenpc1 Cenpe
Cenpf Cenph Cenpi Cenpk Cenpl Cenpm Cenpn Cenpo Cenpp Cenpq Cenps Cenpt Cenpu Cenpv Cenpw Cenpx Cep104 Cep112 Cep120 Cep126 Cep128 Cep131 Cep135 Cep152 Cep162
Cep164 Cep170 Cep170b Cep19 Cep192 Cep20 Cep250 Cep290 Cep295 Cep295nl Cep350 Cep41 Cep44 Cep55 Cep57 Cep57l1 Cep63 Cep68 Cep70 Cep72 Cep76 Cep78 Cep83 Cep85 Cep85l
Cep89 Cep95 Cep97 Cept1 Cer1 Cercam Cerk Cerkl Cers1 Cers2 Cers3 Cers4 Cers5 Cers6 Cert1 Ces1a Ces1b Ces1c Ces1d Ces1f Ces2c Ces2f Ces2g Ces2h Ces3b
Cetn2 Cetn3 Cetn4 Cfap100 Cfap119 Cfap126 Cfap144 Cfap157 Cfap161 Cfap184 Cfap20 Cfap206 Cfap20dc Cfap210 Cfap221 Cfap251 Cfap263 Cfap298 Cfap299 Cfap300 Cfap36 Cfap410 Cfap44 Cfap45 Cfap46
Cfap52 Cfap53 Cfap54 Cfap57 Cfap58 Cfap61 Cfap69 Cfap70 Cfap74 Cfap77 Cfap91 Cfap97 Cfap97d1 Cfap97d2 Cfb Cfd Cfdp1 Cfh Cfl1 Cfl2 Cflar Cfp Cftr Cgas Cggbp1
Cgn Cgnl1 Cgref1 Cgrrf1 Ch25h Chac1 Chac2 Chad Chadl Chaf1a Chaf1b Champ1 Chchd1 Chchd10 Chchd2 Chchd2l2 Chchd3 Chchd4 Chchd5 Chchd6 Chchd7 Chd1 Chd1l Chd2 Chd3
Chd4 Chd5 Chd6 Chd7 Chd8 Chd9 Chdh Chek1 Chek2 Cherp Chfr Chgb Chi3l1 Chic1 Chic2 Chid1 Chil3 Chil5 Chit1 Chka Chkb Chl1 Chmp1a Chmp1b2 Chmp2a
Chmp2b Chmp3 Chmp4b Chmp4c Chmp5 Chmp6 Chmp7 Chn1 Chn2 Chodl Chordc1 Chp1 Chp2 Chpf Chpf2 Chpt1 Chrac1 Chrd Chrdl1 Chrdl2 Chrm1 Chrm2 Chrm3 Chrm4 Chrm5
Chrna1 Chrna10 Chrna2 Chrna3 Chrna4 Chrna7 Chrna9 Chrnb1 Chrnb2 Chrnb3 Chrnb4 Chrnd Chrne Chrng Chst1 Chst10 Chst11 Chst12 Chst13 Chst14 Chst15 Chst2 Chst3 Chst4 Chst5
Chst7 Chst8 Chst9 Chsy1 Chsy3 Chtf18 Chtf8 Chtop Chuk Churc1 Ciao1 Ciao2a Ciao2b Ciao3 Ciapin1 Ciart Cib1 Cib2 Cib4 Cibar1 Cibar2 Cic Cidea Cideb Cidec
Ciita Cilk1 Cilp Cilp2 Cimap1a Cimap1b Cimap1c Cimap1d Cimap2 Cimap3 Cimip2a Cimip2b Cimip2c Cimip3 Cimip4 Cimip5 Cinp Cip2a Cipc Cirbp Ciroz Cirsr Cisd1 Cisd2 Cisd3
Cish Cit Cited1 Cited2 Cited4 Ciz1 CK137956 Ckap2 Ckap2l Ckap4 Ckap5 Ckb Cklf Ckm Ckmt1 Ckmt2 Cks1b Cks2 Clasp1 Clasp2 Clasrp Clba1 Clca2 Clca3a1 Clca3a2
Clca4b Clcc1 Clcf1 Clcn1 Clcn2 Clcn3 Clcn4 Clcn5 Clcn6 Clcn7 Clcnka Clcnkb Cldn1 Cldn10 Cldn11 Cldn12 Cldn13 Cldn14 Cldn15 Cldn18 Cldn19 Cldn20 Cldn22 Cldn23 Cldn3
Cldn34c1 Cldn34d Cldn4 Cldn5 Cldn6 Cldn7 Cldn8 Cldn9 Cldnd1 Cldnd2 Clec10a Clec11a Clec12a Clec12b Clec14a Clec16a Clec18a Clec1b Clec2d Clec2g Clec2l Clec3b Clec4a1 Clec4a2 Clec4a3
Clec4a4 Clec4d Clec4e Clec4f Clec4g Clec4n Clec5a Clec7a Clgn Clhc1 Clic1 Clic3 Clic4 Clic5 Clic6 Clint1 Clip1 Clip2 Clip3 Clip4 Clk1 Clk2 Clk3 Clk4 Clmn
Clmp Cln3 Cln5 Cln6 Cln8 Clns1a Clock Clp1 Clpb Clpp Clps Clpsl2 Clptm1 Clptm1l Clpx Clrn1 Clspn Clstn1 Clstn2 Clstn3 Clta Cltb Cltc Clu Cluh
Clvs1 Clvs2 Clxn Clybl Cmah Cmas Cmbl Cmc1 Cmc2 Cmc4 Cmip Cmklr1 Cmklr2 Cmpk1 Cmpk2 Cmss1 Cmtm1 Cmtm2a Cmtm2b Cmtm3 Cmtm4 Cmtm5 Cmtm6 Cmtm7 Cmtm8
Cmtr1 Cmtr2 Cmya5 CN725425 Cnbd2 Cnbp Cndp2 Cnep1r1 Cnga1 Cnga3 Cnga4 Cngb3 Cnih1 Cnih2 Cnih3 Cnih4 Cnksr1 Cnksr2 Cnksr3 Cnmd Cnn1 Cnn2 Cnn3 Cnnm1 Cnnm2
Cnnm3 Cnnm4 Cnot1 Cnot10 Cnot11 Cnot12 Cnot2 Cnot3 Cnot4 Cnot6 Cnot6l Cnot7 Cnot8 Cnot9 Cnp Cnppd1 Cnpy1 Cnpy2 Cnpy3 Cnpy4 Cnr1 Cnr2 Cnrip1 Cnst Cntd1
Cntfr Cntln Cntn1 Cntn2 Cntn4 Cntn5 Cntnap1 Cntnap2 Cntnap3 Cntnap4 Cntnap5a Cntnap5b Cntnap5c Cntrl Cntrob Coa3 Coa4 Coa5 Coa6 Coa7 Coa8 Coasy Cobl Cobll1 Coch
Cog1 Cog2 Cog3 Cog4 Cog5 Cog6 Cog7 Cog8 Coil Col11a1 Col11a2 Col12a1 Col13a1 Col14a1 Col15a1 Col16a1 Col17a1 Col18a1 Col19a1 Col1a1 Col1a2 Col20a1 Col22a1 Col23a1 Col24a1
Col25a1 Col26a1 Col27a1 Col2a1 Col3a1 Col4a1 Col4a2 Col4a3 Col4a4 Col4a5 Col5a1 Col5a3 Col6a1 Col6a2 Col6a3 Col6a4 Col6a5 Col6a6 Col7a1 Col8a1 Col8a2 Col9a1 Col9a2 Col9a3 Colec11
Colec12 Colgalt1 Colgalt2 Colq Commd1 Commd10 Commd1b Commd2 Commd3 Commd4 Commd5 Commd6 Commd7 Commd8 Commd9 Comp Comt Comtd1 Cop1 Copa Copb1 Copb2 Cope Copg1 Copg2
Coprs Cops2 Cops3 Cops4 Cops5 Cops6 Cops7a Cops7b Cops8 Cops9 Copz1 Copz2 Coq10a Coq10b Coq2 Coq3 Coq4 Coq5 Coq6 Coq7 Coq8a Coq8b Coq9 Corin Coro1a
Coro1b Coro1c Coro2a Coro2b Coro6 Coro7 Cort Cotl1 Cox10 Cox11 Cox14 Cox15 Cox16 Cox17 Cox18 Cox19 Cox20 Cox4i1 Cox4i2 Cox5a Cox5b Cox5b-ps Cox6a1 Cox6a2 Cox6b1
Cox6b2 Cox6c Cox7a1 Cox7a2 Cox7a2l Cox7c Cox8a Cox8b Coxfa4 Coxfa4l2 Coxfa4l3 Cp Cpa1 Cpa2 Cpa3 Cpa4 Cpa5 Cpa6 Cpap Cpb1 Cpd Cpe Cpeb1 Cpeb2 Cpeb3
Cpeb4 Cped1 Cplane1 Cplane2 Cplx1 Cplx2 Cplx3 Cpm Cpn1 Cpn2 Cpne1 Cpne2 Cpne3 Cpne4 Cpne5 Cpne6 Cpne7 Cpne8 Cpne9 Cpox Cpped1 Cpq Cpsf1 Cpsf2 Cpsf3
Cpsf4 Cpsf4l Cpsf6 Cpsf7 Cpt1a Cpt1b Cpt1c Cpt2 Cptp Cpxm1 Cpxm2 Cpz Cr1l Cr2 Crabp1 Crabp2 Cracd Cracdl Cracr2a Cracr2b Cramp1 Crat Crb1 Crb2 Crb3
Crbn Crcp Crct1 Creb1 Creb3 Creb3l1 Creb3l2 Creb3l3 Creb3l4 Creb5 Crebl2 Crebrf Crebzf Creg1 Creg2 Creld1 Creld2 Crem Crhbp Crhr1 Crhr2 Crim1 Crip1 Crip2 Crip3
Cript Cripto Crisp1 Crisp2 Crisp3 Crisp4 Crispld2 Crk Crkl Crlf1 Crlf2 Crlf3 Crls1 Crmp1 Crnkl1 Crocc Crot Crp Crppa Crtac1 Crtam Crtap Crtc1 Crtc2 Crtc3
Crx Crxos Cry1 Cry2 Cryaa Cryab Cryba1 Cryba2 Cryba4 Crybb1 Crybb2 Crybb3 Crybg1 Crybg2 Crybg3 Cryga Crygc Crygn Cryl1 Crym Cryz Cryzl1 Cryzl2 Cs Csdc2
